Gene set: Sensorineural hearing loss
Species: Homo sapiens
Database: Enrichr library PheWeb 2019
Set type: genes mapped to variants associated with a trait
Resource: http://pheweb.sph.umich.edu/

Genes (23):
- AGBL1 (AGBL carboxypeptidase 1)
- BICRAL (BICRA like chromatin remodeling complex associated protein)
- CIMIP5 (ciliary microtubule inner protein 5)
- GRM8 (glutamate metabotropic receptor 8)
- GRPR (gastrin releasing peptide receptor)
- HTR1A (5-hydroxytryptamine receptor 1A)
- IL1RAPL1 (interleukin 1 receptor accessory protein like 1)
- KCNF1 (potassium voltage-gated channel modifier subfamily F member 1)
- KDM8 (lysine demethylase 8 (putative))
- KHDRBS3 (KH RNA binding domain containing, signal transduction associated 3)
- METTL4 (methyltransferase 4, N6-adenosine)
- PMP22 (peripheral myelin protein 22)
- SLC30A10 (solute carrier family 30 member 10)
- SLITRK2 (SLIT and NTRK like family member 2)
- SOX14 (SRY-box transcription factor 14)
- STK24 (serine/threonine kinase 24)
- TBC1D8 (TBC1 domain family member 8)
- TCERG1L (transcription elongation regulator 1 like)
- TMEM18 (transmembrane protein 18)
- TMEM78 (transmembrane protein 78)
- TMTC1 (transmembrane O-mannosyltransferase targeting cadherins 1)
- TRIML1 (tripartite motif family like 1)
- TTC7B (tetratricopeptide repeat domain 7B)
